# fulminant

Organism: Homo sapiens
Source: Harmonizome dataset GeneRIF Biological Term Annotations
Set type: biological term
Association: gene-biological term associations from literature-supported statements describing functions of genes
Measurement: association by literature curation

Genes (32):
- HSPE1 (heat shock protein family E (Hsp10) member 1)
- KLRC3 (killer cell lectin like receptor C3)
- AMY2A (amylase alpha 2A)
- IL25 (interleukin 25)
- VEGFA (vascular endothelial growth factor A)
- IFIH1 (interferon induced with helicase C domain 1)
- PDGFB (platelet derived growth factor subunit B)
- NOS3 (nitric oxide synthase 3)
- TLR3 (toll like receptor 3)
- C7 (complement C7)
- CTNNB1 (catenin beta 1)
- VIP (vasoactive intestinal peptide)
- S100B (S100 calcium binding protein B)
- CCL4 (C-C motif chemokine ligand 4)
- TNF (tumor necrosis factor)
- S100A12 (S100 calcium binding protein A12)
- NOS2 (nitric oxide synthase 2)
- HLA-B (major histocompatibility complex, class I, B)
- SOD1 (superoxide dismutase 1)
- SPP1 (secreted phosphoprotein 1)
- ADAMTS13 (ADAM metallopeptidase with thrombospondin type 1 motif 13)
- NPY (neuropeptide Y)
- RYR1 (ryanodine receptor 1)
- CD40LG (CD40 ligand)
- IFNG (interferon gamma)
- TGFBR2 (transforming growth factor beta receptor 2)
- PTPRO (protein tyrosine phosphatase receptor type O)
- CTLA4 (cytotoxic T-lymphocyte associated protein 4)
- TRB (T cell receptor beta locus)
- FAS (Fas cell surface death receptor)
- DGUOK (deoxyguanosine kinase)
- KLRD1 (killer cell lectin like receptor D1)
